Organism: Homo sapiens
Source: Rat Genome Database disease ontology annotations
Evidence codes: EXP inferred from experiment; IAGP association of genotype and phenotype; IDA direct assay; ISO sequence orthology

Genes annotated directly (20):
- ABCA4 (ATP binding cassette subfamily A member 4): IAGP from ClinVar PMID:11017087
- BDNF (brain derived neurotrophic factor): ISO PMID:11360665; ISO PMID:24518228
- CACNA1S (calcium voltage-gated channel subunit alpha1 S): IAGP from ClinVar PMID:25741868
- CCDC78 (coiled-coil domain containing 78): IAGP from ClinVar PMID:25741868
- COL5A1 (collagen type V alpha 1 chain): IAGP from ClinVar PMID:25741868
- CRYBA1 (crystallin beta A1): IAGP from ClinVar PMID:11006214
- HFE (homeostatic iron regulator): IAGP PMID:30657865
- KCNA1 (potassium voltage-gated channel subfamily A member 1): IAGP from ClinVar PMID:28492532
- LDHB (lactate dehydrogenase B): IAGP from ClinVar PMID:25741868
- MME (membrane metalloendopeptidase): IAGP from ClinVar PMID:28492532
- MT-CO1 (mitochondrially encoded cytochrome c oxidase I): IAGP from ClinVar
- NTRK2 (neurotrophic receptor tyrosine kinase 2): ISO PMID:11360665
- RTN2 (reticulon 2): IAGP from ClinVar PMID:25741868
- SCN11A (sodium voltage-gated channel alpha subunit 11): IAGP from ClinVar PMID:25741868
- SCN9A (sodium voltage-gated channel alpha subunit 9): EXP from CTD PMID:21634377
- SKI (SKI proto-oncogene): IAGP from ClinVar PMID:25741868
- TLR2 (toll like receptor 2): IDA PMID:24204973
- TLR4 (toll like receptor 4): IDA PMID:24204973
- UGP2 (UDP-glucose pyrophosphorylase 2): IAGP from ClinVar PMID:25741868
- USH2A (usherin): IAGP from ClinVar PMID:10729113

Disease: Chronic Pain
Aching sensation that persists for more than a few months. It may or may not be associated with trauma or disease, and may persist after the initial injury has healed. Its localization, character, and timing are more vague than with acute pain.
Identifier: DOID:9008520
Synonyms: Chronic Pains
Parent terms: is a Pain
